Organism: Mus musculus
Source: singleCellBase
Tissue: Pituitary glands

Markers, PMID 30335147 (1):
Prl

Cell type: Lactotropes, Pituitary glands
Papers: Single-Cell RNA Sequencing Reveals Novel Markers of Male Pituitary Stem Cells and Hormone-Producing Cell Types
